# SET complex

Organism: Homo sapiens
Source: HGNC gene groups

References: PMID:16818237.

Members (6):
ANP32A, APEX1, HMGB2, NME1, SET, TREX1

Identifier: HGNC group 1659
